Organism: Gallus gallus
Source: Gene Ontology annotations
Aspect: biological process
Evidence codes: IBA biological aspect of ancestor; IEA electronic annotation

Genes annotated directly (3):
- CYP7A1 (cytochrome P450 family 7 subfamily A member 1): involved in, IEA; IBA
- CYP7B1 (cytochrome P450 family 7 subfamily B member 1): involved in, IBA; IEA
- CYP39A1 (cytochrome P450 family 39 subfamily A member 1): involved in, IBA; IEA

Genes annotated directly: involved in, IEA (5):
ACOX2, ACKR2, SLC27A2, CYP27A1, AKR1D1

GO term: bile acid biosynthetic process
The chemical reactions and pathways resulting in the formation of bile acids, any of a group of steroid carboxylic acids occurring in bile.
Identifier: GO:0006699
Synonyms: bile acid anabolism; bile acid biosynthesis; bile acid formation; bile acid synthesis
Parent terms: is a bile acid metabolic process; is a monocarboxylic acid biosynthetic process
